Compound: 1-propanol
Species: Homo sapiens
Database: DSigDB
Evidence: text mining of abstracts

Genes named with it (7):
- SLC7A1 (solute carrier family 7 member 1): PMID 22796450, 22565543, 20954044, 20188912, 19654341
- AKR1B1 (aldo-keto reductase family 1 member B): PMID 23439661, 21757023, 23576036, 20376637, 22538653, 23645073
- CFB (complement factor B): PMID 24728325, 23912153, 24389480, 24135544, 24328147, 23621860
- BBS9 (Bardet-Biedl syndrome 9): PMID 20373294, 24000762, 20132939, 21574399, 21636698, 20298870
- PHETA1 (PH domain containing endocytic trafficking adaptor 1): PMID 21108142, 24417226, 20490615, 20544304, 23665696, 22841866
- DECR1 (2,4-dienoyl-CoA reductase 1): PMID 21246504, 22538653, 23361182, 23385476, 20924577
- NDUFA5 (NADH:ubiquinone oxidoreductase subunit A5): PMID 21246504, 23576036, 23645073, 21296661, 23385476, 22332825
